Organism: Homo sapiens
Source: CellMarker 2.0
Tissue: Bone
Condition: Osteosarcoma

Marker genes (3):
- CD14 (CD14 molecule): experiment (PMID 33303760)
- FCGR3A (Fc gamma receptor IIIa): experiment (PMID 33303760)
- CD74 (CD74 molecule): experiment (PMID 33303760)

Cell type: Myeloid cell, Bone, Osteosarcoma
Cell Ontology: CL:0000763
Papers: Single-cell RNA landscape of intratumoral heterogeneity and immunosuppressive microenvironment in advanced osteosarcoma. Nature communications 2020 (PMID 33303760)
